Unclassified acyltransferases (AT-U)
Drosophila melanogaster, FlyBase gene groups

Identifier: FBgg0001203
Parent terms: subgroup of Acyltransferases (AT)

Members (1):
- CG9147 (uncharacterized protein)
